branched-chain keto acid dehydrogenase kinase deficiency
Rattus norvegicus, Alliance of Genome Resources disease annotations

An amino acid metabolic disorder that is characterized by autism, epilepsy, intellectual disability, and reduced levels of branched-chain amino acids that has material basis in homozygous mutation in the branched chain keto acid dehydrogenase kinase gene (BCKDK) on chromosome 16p11.

Identifier: DOID:0090126
Synonyms: autism-epilepsy syndrome due to branched chain ketoacid dehydrogenase kinase deficiency; BCKDKD; BCKDK deficiency; BCKDK-RELATED CONDITION; BCKDK-RELATED DISORDERS
Parent terms: is a autosomal recessive disease; is a intellectual disability; is a autistic disorder; is a epilepsy; is a Metabolic Brain Diseases, Inborn; is a amino acid metabolic disorder
Evidence codes: IAGP association of genotype and phenotype; IEA electronic annotation

Associated genes (1):
- Bckdk (branched chain ketoacid dehydrogenase kinase): implicated, IAGP PMID:27472223 | implicated via orthology, IEA based on BCKDK (Hsa), Bckdk (Mmu)
